# Nr2f1 (nuclear receptor subfamily 2, group F, member 1)

Organism: Mus musculus
Source: TFLink, small-scale evidence

Targets (4):
- Fabp7 (fatty acid binding protein 7, brain): inferred by curator [TRRUST]; PMID 29087512, 20111703
- Rnd2 (Rho family GTPase 2): inferred by curator [TRRUST]; PMID 21965613, 29087512
- Pou5f1 (POU domain, class 5, transcription factor 1): inferred by curator [TRRUST]; PMID 17194449, 29087512, 7823919
- Calr (calreticulin): inferred by curator [TRRUST]; PMID 29087512, 11106640
